thymus cortex hypoplasia
Mus musculus (genes given as human orthologs), Harmonizome dataset MPO Gene-Phenotype Associations

underdevelopment or reduced size, usually due to a reduced cell number, of the outer part of a thymus lobule that surrounds the medulla and is composed of closely packed lymphocytes (Mammalian Phenotype Ontology, MP_0000711)

Link: http://www.informatics.jax.org/searches/Phat.cgi?id=MP:0000711
Set type: phenotype
Association: gene-phenotype associations from phenotyping studies of knockout mice
Measurement: association by various assays depending on phenotype

Genes (20):
- ABCC10 (ATP binding cassette subfamily C member 10)
- ABCC4 (ATP binding cassette subfamily C member 4 (PEL blood group))
- ABL1 (ABL proto-oncogene 1, non-receptor tyrosine kinase)
- ARID5B (AT-rich interaction domain 5B)
- ASL (argininosuccinate lyase)
- ATM (ATM serine/threonine kinase)
- COMMD3-BMI1 (COMMD3-BMI1 readthrough)
- CSF1 (colony stimulating factor 1)
- CUX1 (cut like homeobox 1)
- IKZF1 (IKAROS family zinc finger 1)
- IL2RG (interleukin 2 receptor subunit gamma)
- JAK3 (Janus kinase 3)
- LAMA2 (laminin subunit alpha 2)
- RRM2B (ribonucleotide reductase regulatory TP53 inducible subunit M2B)
- SGPL1 (sphingosine-1-phosphate lyase 1)
- SOCS1 (suppressor of cytokine signaling 1)
- TBXT (T-box transcription factor T)
- TCF7 (transcription factor 7)
- TREX1 (three prime repair exonuclease 1)
- TTC7A (tetratricopeptide repeat domain 7A)
